PTEN hamartoma of soft tissue
Homo sapiens, Orphanet rare diseases and associated genes

Identifier: ORPHA:726807
Parent terms: is a Overgrowth syndrome; is a Peripheral fast-flow vascular malformation; is a Isolated combined vascular malformation; is a Unifocal peripheral venous malformation

Associated genes (1):
- PTEN (phosphatase and tensin homolog): disease-causing somatic mutation(s), PMID:33105631
